Organism: Mus musculus
Source: Alliance of Genome Resources curated wild-type expression
Aspect: anatomical structure

Genes expressed here (5):
- Lmo4 (LIM domain only 4): (TS28, knock-in reporter) PMID:15805422; (TS28, immunohistochemistry) PMID:15805422
- Lrp5 (low density lipoprotein receptor-related protein 5): (TS28, immunohistochemistry) PMID:19672307
- Krt5 (keratin 5): (TS28, immunohistochemistry) PMID:19672307
- Acta2 (actin alpha 2, smooth muscle, aorta): (TS28, immunohistochemistry) PMID:22535521; (TS28, immunohistochemistry) PMID:19672307
- Rras2 (RAS oncogene related 2): (TS28, knock-in reporter) PMID:22535521

Structure: mammary gland myoepithelium
Identifier: EMAPA:37903
Parent terms: is a mammary gland epithelium
